Organism: Homo sapiens
Source: Harmonizome

## PMC2763943__F2
Nox proteins in signal transduction (Pathway Figure Optical Character Recognition, )
Genes: MAPKAPK2, NOX1, PAK1, PDK1, TRADD

## PMC3138544__F1
Targets and therapies for B-cell non-Hodgkin's lymphoma (B-NHL) within the context of the 10 hallmarks of cancer and overlapping oncogenic signaling pathways (Pathway Figure Optical Character Recognition, )
Genes: BTK, IK, LYN, MTOR, RHEB

## PMC3192838__F7
Hepatitis C Virus Reveals a Novel Early Control in Acute Immune Response (Pathway Figure Optical Character Recognition, )
Genes: ISG15, MAVS, TRAF3, TRIM25

## PMC3224542__F1
Genes related with the tau protein phosphatase-2A (PP2A) pathway (Pathway Figure Optical Character Recognition, )
Genes: ANP32A, LCMT1, PIN1, PPME1, PPP2CA, PPP2R2A

## PMC193872__F3
Conserved longevity-regulatory pathways in S (Pathway Figure Optical Character Recognition, )
Genes: AKT1, AKT2, IGF1

## PMC1526596__F1
P38 mitogen-activated protein kinase (MAPK) signaling cascade in T cells (Pathway Figure Optical Character Recognition, )
Genes: CD28, GADD45A, GADD45B, ZAP70

## PMC2652397__F1
Dual Roles of Nrf2 in Cancer (Pathway Figure Optical Character Recognition, )
Genes: CUL3, KEAP1, MAF, RBX1

## PMC1936363__F1
Epidermal growth factor receptor pathway (Pathway Figure Optical Character Recognition, )
Genes: BAD, GSK3B, MTOR, PDK1, PDK2, PTEN

## PMC3064890__F4
BRCA2/RAD51 pathway in response to DSBs (Pathway Figure Optical Character Recognition, )
Genes: ATM, ATR, ATRIP, BRCA2, EMSY

## PMC3076924__F4
Targeting ligand-operated chaperone sigma-1 receptors in the treatment of neuropsychiatric disorders (Pathway Figure Optical Character Recognition, )
Genes: ATF4, ATF6, SOD1, TRAF2, XBP1

## PMC2850885__F7
Proposed model of a EGFR/Beta-catenin/cyclin D1 signaling pathway in oral cancer (Pathway Figure Optical Character Recognition, )
Genes: APC, CDH1, EGF, EGFR, HDAC1, TYR

## PMC3133210__F3
Basic metabolic pathways of E (Pathway Figure Optical Character Recognition, )
Genes: ERH, LTA, MMUT, OGT, PTS, UNG

## PMC3159114__F1
Modulation of cellular reactive oxygen species (ROS) (Pathway Figure Optical Character Recognition, )
Genes: GPX1, NOX4, PRX

## PMC2564730__F3
Use of MIMO models to infer regulatory interactions in breast cancer cells (Pathway Figure Optical Character Recognition, )
Genes: EGF, EGFR, IGF1R, MTOR

## PMC2860204__F4
Integrin signalling at focal adhesions (Pathway Figure Optical Character Recognition, )
Genes: CRK, FYN, GAB1, GAB2, GRB2, SRC

## PMC2695822__F9
Display of genes with high expression in IVF embryos (Pathway Figure Optical Character Recognition, )
Genes: ELL, NGDN, PRNP, TP53

## PMC2959101__F4
Schematic diagram of NELL-1 signaling pathways in osteoblast cells (Pathway Figure Optical Character Recognition, )
Genes: BMP2, NELL1, RUNX2, SMAD1, SMAD4, SMAD6

## PMC3119520__F7
Predicted d-galactose network in Y. pestis (Pathway Figure Optical Character Recognition, )
Genes: GALE, GALT, SPR

## PMC2597223__F1
Pathways of apoptosis (Pathway Figure Optical Character Recognition, )
Genes: ARC, BAX, BID, FADD, FAS, XIAP

## PMC3202514__F1
Maturational changes in fatty acid and carbohydrate metabolism gene expression (Pathway Figure Optical Character Recognition, )
Genes: DLD, GALM, GAPDH, GCDH, GPI, HADH

## PMC1201361__F6
Anandamide as an intracellular messenger inducing Ca2+ influx via TRPV1 (Pathway Figure Optical Character Recognition, )
Genes: AMT, FAAH, TRPV1

## PMC2676108__F3
INHIBITOR OF APOPTOSIS (IAP) PROTEINS IN EUKARYOTIC EVOLUTION AND DEVELOPMENT: A MODEL OF THEMATIC CONSERVATION (Pathway Figure Optical Character Recognition, )
Genes: FADD, RELA, TAB2, TRADD, TRAF2

## PMC2769253__F3
MicroRNAs in cancer (Pathway Figure Optical Character Recognition, )
Genes: E2F1, E2F2, E2F3, MYC, MYCN

## PMC2846071__F1
Prevention trumps treatment of antibody-mediated transplant rejection (Pathway Figure Optical Character Recognition, )
Genes: BCR, C3, CD28, CD4, CD40

## PMC2984612__F1
Cellular FLICE-inhibitory protein: an attractive therapeutic target?. (Pathway Figure Optical Character Recognition, )
Genes: BID, CAD, FADD, FAS

## PMC3022513__F1
Physiological regulation of the mTOR signaling pathway (Pathway Figure Optical Character Recognition, )
Genes: MTOR, PTEN, RHEB, TSC2

## PMC3219404__F1
Putative involvement of the receptor for advanced glycation endproducts (RAGE) during infection (Pathway Figure Optical Character Recognition, )
Genes: HMGB1, ICAM1, S100A12, VCAM1

## PMC2000831__F3
Proliferation induced by androgen independent pathways (Pathway Figure Optical Character Recognition, )
Genes: AR, EGF, TGFA

## PMC3215886__F2
The "inhibitory" pathway of WNK4 (Pathway Figure Optical Character Recognition, )
Genes: WNK1, WNK3, WNK4

## PMC3084715__F1
Exploring Metabolic Pathway Reconstruction and Genome-Wide Expression Profiling in Lactobacillus reuteri to Define Functional Probiotic Features (Pathway Figure Optical Character Recognition, )
Genes: GALM, GALT, MAL


Collection: PFOCR Pathway Figure Associations 2023
